Gene set: Waardenburg syndrome type 3 ORPHA:896
Species: Homo sapiens
Database: Enrichr library Orphanet Augmented 2021
Set type: genes associated with a disease
Resource: http://www.orphadata.org/

Genes (101):
- ALX1 (ALX homeobox 1)
- ANK2 (ankyrin 2)
- ANO4 (anoctamin 4)
- ARNT2 (aryl hydrocarbon receptor nuclear translocator 2)
- BARHL2 (BarH like homeobox 2)
- BNC2 (basonuclin zinc finger protein 2)
- BOC (BOC cell adhesion associated, oncogene regulated)
- CACHD1 (cache domain containing 1)
- CACNA2D1 (calcium voltage-gated channel auxiliary subunit alpha2delta 1)
- CCDC140 (CCDC140 long non-coding RNA)
- CDON (cell adhesion associated, oncogene regulated)
- CNPY1 (canopy FGF signaling regulator 1)
- COL25A1 (collagen type XXV alpha 1 chain)
- CSRP2 (cysteine and glycine rich protein 2)
- DCLK1 (doublecortin like kinase 1)
- DCT (dopachrome tautomerase)
- DZIP1 (DAZ interacting zinc finger protein 1)
- EBF2 (EBF transcription factor 2)
- EBF3 (EBF transcription factor 3)
- EMILIN3 (elastin microfibril interfacer 3)
- EN1 (engrailed homeobox 1)
- EN2 (engrailed homeobox 2)
- EYA1 (EYA transcriptional coactivator and phosphatase 1)
- EYA4 (EYA transcriptional coactivator and phosphatase 4)
- FABP7 (fatty acid binding protein 7)
- FAT3 (FAT atypical cadherin 3)
- FMN2 (formin 2)
- FOXD3 (forkhead box D3)
- GAS1 (growth arrest specific 1)
- GLI2 (GLI family zinc finger 2)
- GLI3 (GLI family zinc finger 3)
- GPR161 (G protein-coupled receptor 161)
- H1-9P (H1.9 linker histone, pseudogene)
- HEY1 (hes related family bHLH transcription factor with YRPW motif 1)
- HFM1 (helicase for meiosis 1)
- HMCN1 (hemicentin 1)
- HOXD13 (homeobox D13)
- HOXD3 (homeobox D3)
- ID4 (inhibitor of DNA binding 4)
- IFT81 (intraflagellar transport 81)
- IGDCC4 (immunoglobulin superfamily DCC subclass member 4)
- IRS4 (insulin receptor substrate 4)
- IRX6 (iroquois homeobox 6)
- KIAA1549L (KIAA1549 like)
- LAMA1 (laminin subunit alpha 1)
- LBX1 (ladybird homeobox 1)
- LRCH2 (leucine rich repeats and calponin homology domain containing 2)
- LRP4 (LDL receptor related protein 4)
- MAB21L1 (mab-21 like 1)
- MAP1B (microtubule associated protein 1B)
- MEGF10 (multiple EGF like domains 10)
- MMP16 (matrix metallopeptidase 16)
- NHLH2 (nescient helix-loop-helix 2)
- NKAIN1 (sodium/potassium transporting ATPase interacting 1)
- NLGN1 (neuroligin 1)
- OCA2 (OCA2 melanosomal transmembrane protein)
- OSBPL6 (oxysterol binding protein like 6)
- PAX3 (paired box 3)
- PAX7 (paired box 7)
- PCDH18 (protocadherin 18)
- PDZRN3 (PDZ domain containing ring finger 3)
- PKNOX2 (PBX/knotted 1 homeobox 2)
- PLP1 (proteolipid protein 1)
- POPDC1 (popeye domain cAMP effector 1)
- POU3F2 (POU class 3 homeobox 2)
- POU3F3 (POU class 3 homeobox 3)
- PRKG1 (protein kinase cGMP-dependent 1)
- PRRX1 (paired related homeobox 1)
- PTPRZ1 (protein tyrosine phosphatase receptor type Z1)
- PYGO1 (pygopus family PHD finger 1)
- RNF150 (ring finger protein 150)
- ROBO1 (roundabout guidance receptor 1)
- ROBO2 (roundabout guidance receptor 2)
- RUNX1T1 (RUNX1 partner transcriptional co-repressor 1)
- RXRG (retinoid X receptor gamma)
- SALL1 (spalt like transcription factor 1)
- SIM1 (SIM bHLH transcription factor 1)
- SLC24A5 (solute carrier family 24 member 5)
- SLC35F1 (solute carrier family 35 member F1)
- SLC6A15 (solute carrier family 6 member 15)
- SLIT2 (slit guidance ligand 2)
- SNAI2 (snail family transcriptional repressor 2)
- SOX2 (SRY-box transcription factor 2)
- SPSB4 (splA/ryanodine receptor domain and SOCS box containing 4)
- ST8SIA2 (ST8 alpha-N-acetyl-neuraminide alpha-2,8-sialyltransferase 2)
- TENM3 (teneurin transmembrane protein 3)
- TNC (tenascin C)
- TNFRSF19 (TNF receptor superfamily member 19)
- TUBB2B (tubulin beta 2B class IIb)
- UNCX (UNC homeobox)
- VANGL2 (VANGL planar cell polarity protein 2)
- VAX1 (ventral anterior homeobox 1)
- VGLL2 (vestigial like family member 2)
- WNT5A (Wnt family member 5A)
- ZFHX4 (zinc finger homeobox 4)
- ZIC1 (Zic family zinc finger 1)
- ZIC3 (Zic family zinc finger 3)
- ZIC4 (Zic family zinc finger 4)
- ZNF423 (zinc finger protein 423)
- ZNF521 (zinc finger protein 521)
- ZNF536 (zinc finger protein 536)
